Organism: Mus musculus (genes given as human orthologs)
Source: Harmonizome dataset MPO Gene-Phenotype Associations
Set type: phenotype
Association: gene-phenotype associations from phenotyping studies of knockout mice
Measurement: association by various assays depending on phenotype

Genes (27):
- ATM (ATM serine/threonine kinase)
- CADM1 (cell adhesion molecule 1)
- CCR6 (C-C motif chemokine receptor 6)
- CD4 (CD4 molecule)
- CD7 (CD7 molecule)
- CDKN2A (cyclin dependent kinase inhibitor 2A)
- CIITA (class II major histocompatibility complex transactivator)
- CTSE (cathepsin E)
- CYLD (CYLD lysine 63 deubiquitinase)
- ESR1 (estrogen receptor 1)
- ETS1 (ETS proto-oncogene 1, transcription factor)
- FOXN1 (forkhead box N1)
- IL7R (interleukin 7 receptor)
- IRF1 (interferon regulatory factor 1)
- ITPKB (inositol-trisphosphate 3-kinase B)
- KLF13 (KLF transcription factor 13)
- MMP19 (matrix metallopeptidase 19)
- NFKB2 (nuclear factor kappa B subunit 2)
- NFKBIA (NFKB inhibitor alpha)
- PRKDC (protein kinase, DNA-activated, catalytic subunit)
- PTPN22 (protein tyrosine phosphatase non-receptor type 22)
- RUNX1 (RUNX family transcription factor 1)
- SIT1 (signaling threshold regulating transmembrane adaptor 1)
- THEMIS (thymocyte selection associated)
- TNFSF12 (TNF superfamily member 12)
- XRCC6 (X-ray repair cross complementing 6)
- ZAP70 (zeta chain of T cell receptor associated protein kinase 70)

Gene set: increased double-positive t cell number
greater than the expected number of the subset of T cells found in the thymus that express both CD4 and CD8 (Mammalian Phenotype Ontology, MP_0005091)
Link: http://www.informatics.jax.org/searches/Phat.cgi?id=MP:0005091
